Organism: Homo sapiens
Source: ChEA3 tissue library, skin
Content: genes co-expressed with the factor in samples of this tissue

Co-expressed genes (300):
MYO15A, CTD-2012B7.1, ATOH1, USH2A, UNCX, HEPACAM2, SEZ6L, RP4-669B10.6, RP5-875O13.7, KRT20, LHX3, NRXN1, KCNH6, NHLH1, USH1C, ATP2B3, RBFOX1, CCER2, DACH1, POU4F3, CNTN2, SYN2, INSM1, UBE2MP1, SLC6A3,
KCNH7, GABRD, SCGN, CNR1, TMEM74, NEUROD6, SLIT1, CPLX2, KCND2, TAC3, CRYBA2, ENTPD8, PPP3R2, TMEM132E, CBFA2T3, SYT13, DCX, ELAVL4, C1QL2, RP11-365D9.1, PSMA8, MTATP6P20, AF228730.13, NEXMIF, RP11-93O17.1,
PCP4, ANP32CP, VN1R34P, GTF3AP1, CFAP251, RP5-1033H2.1, VDAC2P4, RP1-57E3.1, TRAV40, RP6-60B16.1, VN1R76P, MARK2P10, LINC03052, IL2, REXO1L8P, AVIL, CTC-523E23.10, RP11-566K19.9, GM2AP1, RLIMP2, GRXCR1, TMEM25, RP11-718L23.1, OR13C3, CTD-2525I3.8,
GKN3P, PRAMEF18, CIMIP2C, CTD-2151A2.2, GSG1L2, ODF1, GFI1, HPCA, GPR6, RPL12P9, AKAIN1, RCC2P5, SLC25A15P3, RP11-326L9.2, TMBIM7P, TP73, RP11-486E2.1, RP3-400B16.2, KRABD5P1, RP11-788M5.3, FRG2EP, RP11-272P10.3, DPP10, IGLCOR22-2, CTD-3187F8.12,
MTCO1P31, H2AB2, CD5L, RP11-478B11.2, RP11-424M22.1, AC114783.1, GRAMD4P1, SPIC, RP11-49P4.7, MS4A12, TRBV24OR9-2, RP11-335L23.2, TRBV25OR9-2, RCC2P3, NXF5, CDH23, RPF2P1, CTB-88F18.4, GRIN3A, NSG2, RP11-528A10.1, SLC4A1, DUSP5P2, CH507-42P11.1, GEMIN8P3,
CDKAL1, ISLR2, KCTD9P6, SPPL2B, CXXC4, RPL5P16, KRTAP10-13P, RP11-248E9.7, GPR88, SPTBN4, AC009487.6, RP11-780M14.1, XKR7, C10orf120, RP11-121C6.4, CELA2B, FEM1A, RP3-450M14.1, CCNL1, ASXL3, KCNT1, FMO8P, SETP22, DNTT, CBFA2T2,
IQSEC3, PKIB, HIGD1AP5, KIF19, RXFP3, UNC79, MTND1P28, SALL4P7, RIMBP2, RP11-550A18.1, OTOF, LRTM2, ATP2B2, OLIG3, IGBP1P1, MED15P6, RP11-101E5.7, RP11-352B15.5, AC097533.1, CACNA1B, MTND3P10, BEST3, RP11-420O16.2, GON4L, RP11-514O12.4,
SRRM5, RP11-183E9.2, ADAM11, CICP26, POU4F2, CPLX3, CTC-338M12.13, SEMA3E, LONRF2, MYO3A, ACTL6B, TSNAX-DISC1, RP11-667M19.5, ASB15, ABBA01000934.1, SYT9, CLEC18C, NKX2-2, INSRR, CCAR1, GCNT1P2, KRT18P33, STK25P1, SLC25A1P1, CTD-2033D24.2,
NLRP9P1, IMPDH1P11, CTD-2049O17.1, RBMX, FCGR2A, CTC-490E21.12, TRPM8, ASNSP6, AC078899.3, GUSBP8, TMEM179, ARHGEF9, PCDH11Y, SLC25A38P1, NDUFV3, ZNG1C, WBP1, SCN3B, LACTBL1, ADAD1, SEZ6, NRXN3, TRIM74, RP11-3M1.3, MAP7D2,
RP11-147B8.1, RP11-213G2.3, GCGR, KCNH2, GPR156, RP11-38O23.4, RP4-785G19.2, NEFL, VDAC1P8, DPY19L2P1, RP11-112J1.3, RPSAP48, ONECUT2, FOXJ1, ILF2P2, CTC-447K7.1, RAB3IP, CALN1, CHRNA3, ACSL6, HEPACAM, RP11-312J18.5, APOOL, UBAP2, TPSG1,
ELAVL2, FOXN4, HS6ST1P1, HNRNPA1P55, TLX3, SALL3, C2orf78, RP11-671E7.1, CATSPER4, GNL3, CSRNP3, CBX3P9, PIEZO2, ZDBF2, COX7A2P1, NCALD, GFY, ELOA3BP, RP5-1052I5.2, XKR4, GNAO1, CADM1, SLC26A7, ISL1, NOP58,
GUCY1A2, CA15P2, RP11-219G10.1, MARCHF6, GRIN1, KCNC4, AC004381.8, ISX, SLC35D3, EZH2P1, PCSK2, RP11-274B18.3, STXBP5L, PCBP3, DCDC2, IBA57, SINHCAFP1, CHGA, RP4-791C19.1, CADPS, CHST9, ABHD17AP3, RP11-289I10.2, DISC1, ZMYM2

Transcription factor: ESRRG (estrogen related receptor gamma)
